ATP-dependent DNA damage sensor activity (GO:0140664)
Homo sapiens, miEAA, GO Annotations indirect mature

microRNAs (9):
hsa-miR-5587-5p, hsa-miR-324-5p, hsa-miR-509-3p, hsa-miR-615-3p, hsa-miR-636, hsa-miR-550b-2-5p, hsa-miR-26b-5p, hsa-miR-520f-3p, hsa-miR-302c-3p
